Organism: Homo sapiens
Source: miEAA, miRWalk GO mature

microRNAs (12):
- hsa-miR-122-5p
- hsa-miR-124-3p
- hsa-miR-193b-3p
- hsa-miR-218-5p
- hsa-miR-224-5p
- hsa-miR-331-3p
- hsa-miR-335-5p
- hsa-miR-516a-3p
- hsa-miR-516a-5p
- hsa-miR-93-5p
- hsa-miR-941
- hsa-miR-98-5p

microRNA set: GO0004065 arylsulfatase activity
